GO term: trichome branching
Species: Arabidopsis thaliana
Database: Gene Ontology annotations
Description: Any process involved in the formation of branches in plant hair cells. An example of this process is found in Arabidopsis thaliana.
Identifier: GO:0010091
Parent terms: is a cell morphogenesis; part of trichome morphogenesis
Aspect: biological process
Evidence codes: IBA biological aspect of ancestor; IEA electronic annotation; IGI genetic interaction; IMP mutant phenotype

Genes annotated directly (31):
- AN (NAD(P)-binding Rossmann-fold superfamily protein): involved in, IMP PMID:10572032
- ASF1B (anti- silencing function 1b): acts upstream of or within, IMP PMID:21251110 | involved in, IEA
- AT2G46600 (Calcium-binding EF-hand family protein): involved in, IMP PMID:14688294
- AT5G65530 (Protein kinase superfamily protein): acts upstream of or within, IMP PMID:25487440
- BLI (BLISTER): acts upstream of or within, IMP PMID:20647345
- BLT (branchless trichome): involved in, IMP PMID:19626137
- CER10 (3-oxo-5-alpha-steroid 4-dehydrogenase family protein): acts upstream of or within, IMP PMID:24014871
- CML42 (calmodulin like 42): acts upstream of or within, IMP PMID:19720824
- DL1 (dynamin-like protein): acts upstream of or within, IMP PMID:12671086
- ELC (Ubiquitin-conjugating enzyme/RWD-like protein): acts upstream of or within, IMP PMID:17090720
- ERH3 (P-loop containing nucleoside triphosphate hydrolases superfamily protein): acts upstream of or within, IMP PMID:10572032
- FZR2 (FIZZY-related 2): acts upstream of or within, IMP PMID:19074624
- GIS (C2H2 and C2HC zinc fingers superfamily protein): acts upstream of or within, IMP PMID:16679458
- GL3 (basic helix-loop-helix (bHLH) DNA-binding superfamily protein): acts upstream of or within, IMP PMID:10572032
- HDG11 (homeodomain GLABROUS 11): acts upstream of or within, IGI with HDG12 PMID:16778018; IMP PMID:16778018 | involved in, IBA
- HDG12 (homeodomain GLABROUS 12): acts upstream of or within, IGI with HDG11 PMID:16778018 | involved in, IBA
- IQD19 (IQ-domain 19): involved in, IMP PMID:10572032
- KAK (HECT ubiquitin protein ligase family protein KAK): acts upstream of or within, IMP PMID:10224275
- MYB106 (myb domain protein 106): acts upstream of or within, IMP PMID:10572032; IMP PMID:21070410 | involved in, IMP PMID:18805951; IMP PMID:21070410
- MYB23 (myb domain protein 23): acts upstream of or within, IMP PMID:15728674
- PFT1 (phytochrome and flowering time regulatory protein (PFT1)): acts upstream of or within, IMP PMID:24014871
- SCAR2 (SCAR homolog 2): acts upstream of or within, IMP PMID:16006582
- SFR6 (sensitive to freezing 6): acts upstream of or within, IMP PMID:24014871
- SGA2 (ASF1 like histone chaperone): acts upstream of or within, IMP PMID:21251110 | involved in, IEA
- SKD1 (AAA-type ATPase family protein): acts upstream of or within, IMP PMID:20663085
- STI (AAA-type ATPase family protein): acts upstream of or within, IMP PMID:10572032 | involved in, IMP PMID:12586888; IMP PMID:8313475; IMP PMID:9367433
- TRY (Homeodomain-like superfamily protein): acts upstream of or within, IMP PMID:10572032
- UVI4 (uv-b-insensitive 4): acts upstream of or within, IMP PMID:10224275; IMP PMID:16623893
- WVD2 (TPX2 (targeting protein for Xklp2) protein family): acts upstream of or within, IMP PMID:17319849
- XIK (myosin family protein with Dil): acts upstream of or within, IMP PMID:17458634
- ZWI (kinesin-like calmodulin-binding protein (ZWICHEL)): acts upstream of or within, IMP PMID:9177205 | involved in, IMP PMID:14688294; IMP PMID:26287478
